# Chromosome 12

Organism: Homo sapiens
Source: miEAA, miRBase Chromosomes precursor

microRNAs (80):
hsa-mir-615 hsa-mir-617 hsa-mir-7844 hsa-mir-3612 hsa-mir-3913-1 hsa-mir-7851 hsa-mir-1178 hsa-mir-196a-2 hsa-mir-1251 hsa-mir-3652 hsa-mir-4495 hsa-mir-1252 hsa-mir-9902-1 hsa-mir-5188 hsa-mir-6759 hsa-mir-3198-2 hsa-mir-920 hsa-mir-6760 hsa-mir-6763 hsa-mir-6125 hsa-mir-6880 hsa-mir-548c hsa-mir-1302-1 hsa-mir-492 hsa-mir-3922
hsa-mir-141 hsa-mir-614 hsa-mir-1228 hsa-mir-3685 hsa-mir-619 hsa-mir-26a-2 hsa-mir-3913-2 hsa-mir-1293 hsa-mir-1244-3 hsa-mir-6502 hsa-mir-4698 hsa-mir-9898 hsa-mir-616 hsa-mir-4303 hsa-mir-7107 hsa-mir-6505 hsa-mir-3908 hsa-mir-9902-2 hsa-mir-6758 hsa-mir-4699 hsa-mir-1279 hsa-mir-135a-2 hsa-mir-1291 hsa-mir-4494 hsa-mir-4496
hsa-mir-6074 hsa-mir-331 hsa-mir-6861 hsa-mir-148b hsa-mir-8072 hsa-mir-3059 hsa-mir-3974 hsa-mir-6757 hsa-mir-4302 hsa-mir-548z hsa-mir-6762 hsa-mir-6761 hsa-mir-4700 hsa-mir-5700 hsa-mir-618 hsa-mir-613 hsa-mir-10527 hsa-mir-7106 hsa-mir-4498 hsa-mir-4304 hsa-mir-1827 hsa-mir-3657 hsa-mir-3649 hsa-mir-4472-2 hsa-mir-4497
hsa-mir-200c hsa-mir-1244-4 hsa-mir-620 hsa-mir-4701 hsa-let-7i
